Organism: Homo sapiens
Source: ChEA3 tissue library, hematopoietic
Content: genes co-expressed with the factor in samples of this tissue

Co-expressed genes (300):
CLN5, NXNL2, SHISA9, RP11-492D6.3, WTIP, PDE4C, MYLK3, BEND2, SYNPO2L, BCAS4, DNAL1, TMPRSS11BNL, ZNF382, ZNF716, MOGAT3, ACOT11, MPLKIP, SEMA4F, ARHGEF4, ZSCAN4, SLC16A10, ONECUT3, MRPS17P1, SPATA6L, SLC28A2,
EFHC1, SSTR2, GRAMD2A, NOX5, KCNE4, CHST6, SARDH, CHI3L2, HERC2P5, DNAH7, NPFFR1, CNKSR3, CCDC198, CA14, HERC2P8, PRR27, RNF207, ZNF793, TACC2, SRD5A1, ZNF283, KIR3DX1, RP11-21I4.4, PLEKHA3, TIGD1,
DHX57, GGT6, DNAH11, ALPK1, ZNF969P, TMEM130, DRAXIN, PLA2G4C, RP11-266E8.2, PNPLA3, DACT3, TSPAN10, XKR9, CA5A, AC002429.5, SLC22A9, OLA1P3, GTF2IRD2, KRT17P5, TFAP4, ADAM29, MAS1, C5AR2, EYS, MGAT4C,
TRAPPC3L, HAP1, ABCC9, ITIH5, OPRD1, L2HGDH, LHFPL5, ATP6V0D2, MOBP, TCF23, RP11-341D18.6, C2orf92, ADAMTS4, SV2C, EFCAB12, CRISP1, RP11-566H16.1, IGLVIV-53, AL353997.11, RP11-112L18.1, MARVELD3, OR4C3, WBP2NL, ZNF585B, CDK2AP2P3,
PIH1D2, RP11-111M22.2, PCDHA4, HMGB1P39, SLC1A6, BX842568.1, SCRG1, OR2A14, DMC1, STMND1, MAPK13, OR4C46, CIMIP7, OR12D3, PHB1P16, CTD-2020P22.1, CTRC, GTSF1L, LRRC31, PLPP2, OR8J3, HACE1, AC027612.3, DPPA5P1, UQCRBP3,
YWHAQP5, ZNF771, RFTN2, RP11-589M2.1, TRPV4, AL691477.1, RPL5P19, RPLP0P2, CGB2, AC008132.13, RP4-604G5.3, HAMP, OPHN1, ZNF526, RP11-286N22.8, AC140725.8, CDK2AP2P1, PLXNA3, TSLIG3C, ZNF843, CYP4F8, RP11-47I22.4, LYPD5, SCIN, CFAP74,
PTGER4P2, RP11-749H20.3, RERG, SCD5, CYP27C1, CIBAR1P2, RP11-439E19.6, SLC29A4, GALR1, DENND2A, PCDHA5, ARPIN, NMNAT1, P2RX5-TAX1BP3, FBXO27, RP11-611O2.3, FTLP6, RSPH10B2, OLAH, CFAP221, MRNIP, STK33, ZNF385C, OR4C7P, RNF222,
RAB42, SAMD5, TRPV3, AC016712.1, TNIP3, LDHAL6CP, UBAP1L, CACNA1A, BTBD1, SLC25A34, TERB1, PRR19, FGFR2, POLR1G, NANOGP1, ZNF445, FAM151B, RP11-362I1.2, RP11-405F3.2, PRKN, BSNDP2, HSD17B2, DELEC1, RP11-23E10.4, TTC22,
CCDC142, TRIM75, TMC7, C4orf36, ZNF738, STRA6, SYP, INTU, NRXN3, ETFBKMT, PCDHB11, MAGI1, CEACAM19, ACBD7, USP9YP9, RIMS2, TAC4, RP11-554D14.1, CCDC27, KRT18P8, KCNC2, CEP76, DOCK8-AS1, RXYLT1, VSTM4,
CEACAM22P, RP13-130D24.1, FOXL2NB, TAF1A, ABCB5, ZNF713, GSDMC, RSPH10B, CALML5, MYH7B, ADAMTSL3, ZC3H11D, AC010141.8, ZNF829, KIAA1671, SH2D3A, GLB1L3, LRRC36, DNAJC18, PTGIS, STRC, GADL1, SEC14L6, RP1-6P5.2, WDR17,
PPP1R37, PTGIR, AL049794.1, AC063976.7, SPATA2P1, ZNF568, RP11-382D8.5, RP11-434D2.11, AIRE, GFOD2, FFAR1, MRLN, MDS2, SLC1A2, KLHL35, SCN3B, SHROOM4, ZDHHC8BP, ZNF554, CDK2AP2P2, NOTCH4, PLXDC1, LONRF2, IQANK1, FGF13,
ASTN2, FUT2, KLB, OR2AS2P, RPS11P6, PCDHGB8P, PRSS27, PSPH, Z97634.3, SPRING1, ZBTB8B, MAST1, SH2D6, RNFT2, SLC34A2, RP11-362A1.2, TRIM73, CCNYL2, FFAR2, CCDC40, CCDC158, ODF2L, LRRC74B, RP11-234P3.4, KIAA1210

Transcription factor: ZNF224 (zinc finger protein 224)
